Organism: Homo sapiens
Source: MSigDB 2026.2.Hs, GO molecular function

Members (7):
SLC25A24, SLC37A2, SLC25A23, SLC37A1, SLC37A4, SLC25A25, SLC25A41

Gene list: GOMF_ORGANOPHOSPHATE_PHOSPHATE_ANTIPORTER_ACTIVITY
organophosphate:phosphate antiporter activity
Exact source: GO:0015315
